GO term: clustering of voltage-gated potassium channels
Species: Rattus norvegicus
Database: Gene Ontology annotations
Description: The process in which voltage-gated potassium channels become localized together in high densities. In animals, voltage-gated potassium (Kv) channels are clustered beneath the myelin sheath in regions immediately adjacent to paranodes, called juxtaparanodes, and along the inner mesaxon within the internode.
Identifier: GO:0045163
Synonyms: clustering of voltage gated potassium channels; clustering of voltage-dependent potassium channels; Kv channel clustering; voltage-gated potassium channel clustering
Parent terms: is a neuronal ion channel clustering
Aspect: biological process
Evidence codes: IDA direct assay; IEA electronic annotation; IMP mutant phenotype; ISO sequence orthology

Genes annotated directly (2):
- Kcnb1 (potassium voltage-gated channel subfamily B member 1): involved in, IDA PMID:24355600
- Kcnip2 (potassium voltage-gated channel interacting protein 2): involved in, IMP PMID:12006572; IDA PMID:12967630; IEA; ISO

Genes annotated directly: involved in, ISO (4):
- Akap5 (A-kinase anchoring protein 5)
- Cntn2 (contactin 2)
- Cntnap2 (contactin associated protein 2)
- Dlg2 (discs large MAGUK scaffold protein 2)
